# TAPBP

Organism: Homo sapiens
Source: Harmonizome dataset Pathway Commons Protein-Protein Interactions
Set type: interacting protein
Association: protein-protein associations from low-throughput or high-throughput protein-protein interaction data
Measurement: association by data aggregation

TAP binding protein (tapasin). This gene encodes a transmembrane glycoprotein which mediates interaction between newly assembled major histocompatibility complex (MHC) class I molecules and the transporter associated with antigen processing (TAP), which is required for the transport of antigenic peptides across the endoplasmic reticulum membrane. This interaction is essential for optimal peptide loading on the MHC class I molecule. Up to four complexes of MHC class I and this protein may be bound to a single TAP molecule. This protein contains a C-terminal double-lysine motif (KKKAE) known to maintain membrane proteins in the endoplasmic reticulum. This gene lies within the major histocompatibility complex on chromosome 6. Alternative splicing results in three transcript variants encoding different isoforms. [provided by RefSeq, Jul 2008] (NCBI Entrez Gene Database, 6892)

Genes (18):
- B2M (beta-2-microglobulin)
- CALR (calreticulin)
- CANX (calnexin)
- COPB1 (coat protein complex I subunit beta 1)
- COPG1 (coat protein complex I subunit gamma 1)
- COPG2 (coat protein complex I subunit gamma 2)
- ELAVL1 (ELAV like RNA binding protein 1)
- HLA-A (major histocompatibility complex, class I, A)
- HLA-C (major histocompatibility complex, class I, C)
- HLA-E (major histocompatibility complex, class I, E)
- HLA-F (major histocompatibility complex, class I, F)
- HLA-G (major histocompatibility complex, class I, G)
- P4HB (prolyl 4-hydroxylase subunit beta)
- PDIA2 (protein disulfide isomerase family A member 2)
- PDIA3 (protein disulfide isomerase family A member 3)
- TAP1 (transporter 1, ATP binding cassette subfamily B member)
- TAP2 (transporter 2, ATP binding cassette subfamily B member)
- UBC (ubiquitin C)

Link: http://www.ncbi.nlm.nih.gov/gene/6892
